# hypersensitivity reaction type ii disease

Organism: Homo sapiens
Source: Harmonizome dataset GWASdb SNP-Disease Associations
Set type: disease
Association: gene-disease associations by manual GWAS curation
Measurement: genetic association by data aggregation from genome-wide association and other genetic association studies

An immune system disease that is an overactive immune response of the body against substances and tissues normally present in the body resulting from an abnormal functioning of the immune system that results in the production of antibodies or T cell directed against the host tissues. (Human Disease Ontology, DOID_417)

Genes (725):
ST6GAL1 MGAT3 TNFRSF13B NPRL3 SMARCB1 LUC7L TSBP1 HLA-DQA1 TMPRSS6 MPP1 MSH5 B4GALT1 CFB EHMT2 ABCF2 KMT5B PRRC2A GPANK1 TCF19 BACH2 LAMB1 WHR1 HLA-DQB2 STAT4 BTNL2
NOTCH4 SLC38A10 FADS1 RECK CACNA1I SEPHS1 C2 MUCL3 ALDH1L2 RYR2 MX1 SNORD48 ITGB3 LRRTM4 PLCG2 CEP131 EGF FOXP2 ARMC3 RELL1 SNTG1 MUC22 CLRN1-AS1 RALGAPA2 AAA1
ITGA11 ARID5B KCNIP4 ELL2 EPAS1 TRIM5 SGCZ STAB2 VAV2 ABCF1 SLIT1 IGF2BP3 CACNB1 SHISA6 PARVB COL19A1 SMYD1 CPNE8 EPB41L2 LOC286190 TMEM132D SMYD2 CCDC40 SLC22A5 SBF1
HFE GLI3 LOC729911 POU6F2 CNTNAP5 LINC00469 EYS SKI PTPRT SORBS1 PRKG1 CTIF RTCB ANGPT1 MDC1 TRIM6 ELMO1 SLC36A1 PLD5 AUTS2 ETV6 LBR CDK18 TOPAZ1 AGR2
GFRA1 REC114 ZNF423 ABI3 CDH13 JAKMIP1 EIF2B4 SKIC2 LINGO2 CHD2 NRG3 LOC100505940 SLC8A3 ANO2 PIK3AP1 LRRC4C ACO1 FRY SCUBE1 PRKN LBP FMNL2 CYFIP2 NSMAF CNTN1
DYRK1A TMEM182 ZNF804B SLC26A3 GPM6A CSMD1 PDSS2 TRIM31 MPRIP EFCAB6 FOXP1 LOC100132735 CNN1 ROBO2 GRM3 MAGI1 USH2A MDGA2 MTSS1 LPP VARS2 C6orf15 PLEKHA7 DNAH10 SYT9
CACNA1E PTGER3 BEND7 ABCC6 GPR158 CEP170B DNAL4 ABCB9 TAF3 SLC31A1 TBC1D14 ATF6 TMEM255B DNER TENT2 TTLL2 MON2 HUNK SYNGR1 TEK DNASE2B IGFBP7 CNTNAP2 HRH1 LOC100132731
CADPS GALNT2 LOC643962 PROX2 PRKD1 HLA-DRA PTGFR UMODL1 BORCS8-MEF2B MEGF10 VPS13C LRP1B PLCH1 EMC9 PNOC RAB3C DOCK2 PRICKLE2 PTPRR MUC21 PSORS1C1 POU5F1 RNF39 HCG18 POLR1H
TNPO3 PSORS1C3 HCG9 HLA-DPA1 TP53 CARD11 CCSER1 SENP3 GTF2I HLA-DPB1 ANKRD6 MICB GPSM3 SLC44A4 TNXB ATXN2 IL12RB2 IL2RA C1QTNF6 TNIP1 ITGAM UBE2L3 BLTP1 ETS1 CD247
SH2B3 TNFAIP3 LOC100506023 IKZF3 TSHR ZMIZ1 CCHCR1 RNASET2 TG MACROD2 PXK KIAA0319L UBASH3A NAB1 DDX39B PTPRK CLEC16A ARHGAP31 SLAMF6 TYR ITPR3 ICA1 TMEM39A GPR19 LRMDA
PHRF1 CD80 JAZF1 PUS10 YDJC RASGRP3 BANK1 HLA-J TAGAP ANKRD55 RERE SOX5 BLK IKZF4 TNFSF15 SAMD9L TRAF1 ADARB2 ATG5 ANKS1A FCRL3 FANCA SPIB MACIR AVEN
LINC00305 RPGRIP1L GRB2 BLTP3A RPL3 CLCA1 BANP REL RAMP1 BBS5 LAMC2 EXOC3L4 GRK4 CDKN1B PTPN2 MMEL1 WDFY4 UPK1B DPH2 ABCC9 STPG2 TTC7A ILRUN RHPN2 TMTC1
PDE4B CCR6 PLCB1 ANKRD44 SLC15A4 RAD51B RSBN1 ITPR1 XKR6 NTM TNFSF8 ITGAX TIMMDC1 OPCML CNTN5 CNTN4 MOG RPS6KA4 MICAL3 IL7R SORCS2 FCGR2A AGPAT1 CEP128 FAM167A-AS1
MOB3B EGFL8 RNF5 SPRED2 LRRC18 UBE2E2 UNC5C SORCS1 BTN2A1 IRF4 SLC1A2 ICOSLG TNFRSF1A DENND1B GTF2H4 AGER CD40 SLC16A12 ATAT1 LYN IRF5 GZMB ICOS PLEK AFF1
HCG22 SLIT3 DOK6 ELF1 UQCC2 PRDM16 FCRL1 CTLA4 TRIM15 CTNNA3 KALRN KIF5A CREBL2 PLCL2 HIP1 MED1 INAVA TMEM187 CLDN10 PALM2AKAP2 NPAS3 PRICKLE1 COL17A1 HERC2 CASP7
LOC100288310 TRIM26 NEU1 TP63 APOM FAM107A ZFP36L1 RAC2 ARMC9 TNF SMOC2 TICAM1 NFIA NMNAT2 CDK12 SDK1 MALRD1 CEP43 HSPA1L APOE FRMD4B NELFE GLB1 FBXL20 SLC17A8
DDX6 PPP1R12B MCAT PAX3 GRIK1 STX17 SLA MANBA MYNN ZSCAN26 ZNF112 PLEKHA1 IFI16 TAP2 GRB10 WNT3 CCDC88B DLG2 CD5L LBH MYO16 TPTE LEF1 ITK CD28
ST8SIA5 APOLD1 AUH ST3GAL3 PFKFB3 NXPH1 NTNG2 ATP8B1 PDE1C SLC29A3 HECTD4 HNRNPK ALPK2 RUNX3 ABO NEK6 ANXA6 CPVL MTTP EVA1A MICA TOMM40 IQSEC3 FCRL2 LY6G6C
ZNF217 MAPT KLK2 APOBEC4 DSTN ZSCAN31 ALPK1 PPP2R3C NEGR1 OR4A15 SGIP1 SEZ6L2 HYDIN COLEC12 TMC2 STK32B NAALADL2 HSPA1B PGBD1 TGFBR3 ACOX1 STARD13 CDH18 SPECC1 DYSF
PRKCZ HECW1 SRCIN1 THSD4 DCBLD1 CYP1B1 PLXNA4 SMAD3 TNFRSF11A CALD1 CNDP2 LINC00466 DGKQ IL18RAP FNDC3B RBMS3 ASAP1 PUM1 NUP98 TRAF3 CIB4 ST3GAL1 DTNBP1 LOC284395 AFG2A
PVT1 RBFOX3 PTCHD4 LACTB ABTB2 SRBD1 SLC6A13 TSPAN11 MTCH1 ITPK1 VWA7 RYR3 GALNT17 PPM1H POU2F1 CACNA2D1 MLLT3 SLC4A4 VAV1 GSDMB FOXD3 RGS1 MAML3 ARHGAP44 PHLDB2
GABRB1 BCRP2 SHISAL2A RORA TSPAN18 LTF WWOX TIPRL DSC3 FERMT1 HIC2 TASP1 BTN3A2 CCDC91 CLYBL DPP10 DNAH8 IKBKE PGM1 ZPBP2 ATP6V1E1 SFSWAP CCN4 STAC RTKN2
BCL2 PRH1-PRR4 THEMIS KIFAP3 DOCK4 KCNK10 PCDH11Y SNED1 ADGRL2 CSMD3 TSPAN16 IRAK2 VPS13A NOL10 ZNF677 RIN2 CHODL BORCS5 GHSR AGPAT2 POLN SEC22A LCT C1QB ARPC5
SMARCA2 NTF3 SUSD3 CADPS2 DIPK1C FBXO32 OPHN1 HPGDS MYO5A ALG9 VAV3 ZNF496 PPP3CA SHISAL1 CPM PLEKHG5 LRRK2 FFAR4 WT1 NCR2 NELL1 NCS1 PDE8A LPAR1 SHISA9
ERGIC1 ABCC8 AVL9 FAM24A MEGF11 LAMA2 WSCD1 DNAH12 ZNF667 HPSE2 KANK4 LIN7A SLC35D1 VIM LRRC20 CORO1C SEMA5A PLCL1 RASSF2 UROC1 CACNA1A NUF2 PKN2 NTNG1 NKAIN3
L3MBTL4 PPARA MAMLD1 IVD ATXN1 BMPR1B CBLB TGFB2 ANK1 ROR1 SLC9A4 UBE2Q2P1 DHRS3 PIEZO2 VSIG2 PKD1L2 PVR BID RNF144A RGS10 TGM3 GRIK4 PRR5L KIAA1217 LOC100506274
PTPN22 RRN3 OR51E2 E2F3 ADI1 SOX2-OT PDPN IFIH1 VWC2L CAPN14 METTL18 CAGE1 BARX2 IP6K3 DNAH14 FAM135B PRUNE2 VSTM4 ADCY5 GALNTL6 ADRA1B TAF7L TFIP11 STARD3 CSN1S2BP
DGKG NUAK1 KIAA0319 SRRD NRXN3 MAGED1 IGSF23 POLR1HASP SLC39A11 EDA SH3GLB2 CAMKMT MIER1 PSTPIP1 IDO2 PHTF1 GNA14 TOX HTR2C KIAA1549 NFATC1 SIL1 KCNAB1 TBX5 NKX2-3
PDE4D RAPGEF4 SCAMP5 SYT1 VAC14 PATJ BCL2L15 SLC16A1 TCAP FGD5 CD226 MIR99AHG PRDM10 NRROS COX20 ADAD1 CIPC PRAM1 ACSF3 DCN RNF213 RSPO4 ATP2B3 PKIB IRF2BPL

Link: http://jjwanglab.org/gwasdb/gwasdb2/gwasdb2/go_trait/DOID:417
